natural killer cell mediated cytotoxicity
Bos taurus, Gene Ontology annotations

The directed killing of a target cell by a natural killer cell through the release of granules containing cytotoxic mediators or through the engagement of death receptors.

Identifier: GO:0042267
Synonyms: natural killer cell mediated cell death; natural killer cell mediated cell killing; NK cell mediated cell death; NK cell mediated cell killing; NK cell mediated cytotoxicity
Parent terms: is a leukocyte mediated cytotoxicity; is a natural killer cell mediated immunity
Child terms with annotated genes: natural killer cell mediated cytotoxicity directed against tumor cell target (1); natural killer cell degranulation (2)
Aspect: biological process
Evidence codes: IBA biological aspect of ancestor; IEA electronic annotation; ISS sequence or structural similarity

Genes annotated directly (3):
- ARL8B (ADP ribosylation factor like GTPase 8B): involved in, IEA; ISS
- LYST (lysosomal trafficking regulator): involved in, IEA; ISS
- NKG7 (natural killer cell granule protein 7): involved in, ISS

Genes annotated directly: involved in, IEA (10):
- CD226 (CD226 molecule)
- CEBPG (CCAAT enhancer binding protein gamma)
- GRB2 (growth factor receptor bound protein 2)
- HCST (hematopoietic cell signal transducer)
- KIF5B (kinesin family member 5B)
- NECTIN2 (nectin cell adhesion molecule 2)
- NFKBIZ (NFKB inhibitor zeta)
- PIK3CB (phosphatidylinositol-4,5-bisphosphate 3-kinase catalytic subunit beta)
- PLEKHM2 (pleckstrin homology and RUN domain containing M2)
- VAV1 (vav guanine nucleotide exchange factor 1)

Genes annotated directly: involved in, IBA (8):
- A0A3Q1NAG4
- G3N2K2
- G3X7K3
- LOC100336795 (UL16-binding protein 3)
- LOC783508 (UL16-binding protein 27-like)
- ULBP13 (UL16 binding protein 13)
- ULBP17 (UL16-binding protein 17)
- ULBP21 (UL16 binding protein 21)

Further genes annotated to more specific terms (1):
- CORO1A (coronin 1A)
